Organism: Mus musculus
Source: CellMarker 2.0
Tissue: Lung
Condition: Non-small Cell Lung Cancer

Marker genes (7):
- Ccr2 (C-C motif chemokine receptor 2): experiment (PMID 33589525)
- Ccr5 (C-C motif chemokine receptor 5): experiment (PMID 33589525)
- Gzma (granzyme A): experiment (PMID 33589525)
- Gzmb (granzyme B): experiment (PMID 33589525)
- Gzmk (granzyme K): experiment (PMID 33589525)
- Klrc1 (killer cell lectin-like receptor subfamily C, member 1): experiment (PMID 33589525)
- Klrd1 (killer cell lectin-like receptor, subfamily D, member 1): experiment (PMID 33589525)

Cell type: CD8+ T cell, Lung, Non-small Cell Lung Cancer
Cell Ontology: CL:0000625
Papers: Therapeutic depletion of CCR8 tumor-infiltrating regulatory T cells elicits antitumor immunity and synergizes with anti-PD-1 therapy +. Journal for immunotherapy of cancer 2021 (PMID 33589525)
